# Colorectal adenocarcinoma

Organism: Homo sapiens
Source: miEAA, MNDR precursor

microRNAs (28):
hsa-let-7a-1, hsa-let-7a-2, hsa-let-7a-3, hsa-mir-126, hsa-mir-133a-2, hsa-mir-135a-1, hsa-mir-135a-2, hsa-mir-143, hsa-mir-145, hsa-mir-16-1, hsa-mir-16-2, hsa-mir-17, hsa-mir-182, hsa-mir-183, hsa-mir-191, hsa-mir-192, hsa-mir-196a-1, hsa-mir-196a-2, hsa-mir-203a, hsa-mir-20a, hsa-mir-215, hsa-mir-223, hsa-mir-25, hsa-mir-26b, hsa-mir-31,
hsa-mir-92a-1, hsa-mir-92a-2, hsa-mir-93
